# ascospore-type prospore assembly

Organism: Candida parapsilosis CDC317
Source: Gene Ontology annotations
Aspect: biological process
Evidence codes: IEA electronic annotation

During ascospore formation, the process in which each haploid nucleus becomes encapsulated by a double membrane.

Genes annotated directly: acts upstream of or within, IEA (4):
- PGA4 (1,3-beta-glucanosyltransferase)
- HSE1 (ESCRT-0 subunit protein)
- VPS34 (phosphatidylinositol 3-kinase)
- VPS27 (ESCRT-0 subunit protein)

Further genes annotated to more specific terms (8):
CMD1, CPAR2_501200, SSO2, VPS17, CDC10, CPAR2_201560, SEC14, SEC8

Identifier: GO:0031321
Synonyms: ascospore-type prospore formation
Parent terms: is a developmental process involved in reproduction; is a cellular component assembly involved in morphogenesis; is a meiotic cell cycle process; part of ascospore formation
Child terms with annotated genes: ascospore-type prospore-specific spindle pole body remodeling (2); ascospore-type prospore membrane formation (7)
